Organism: Homo sapiens
Source: Harmonizome dataset GeneSigDB Published Gene Signatures
Set type: PubMedID
Association: gene-PubMedID associations by PubMedID of publication reporting gene signature
Measurement: association by data aggregation

Genes (35):
APLP2, ATP6V0B, AZU1, BST1, CD14, CD68, CDK6, CLIP2, ECE2, ENSA, GABARAP, GRIK5, HNRNPD, HOMER3, HSPE1, KAT2A, LBR, LUZP1, NFKBIA, NME1-NME2, NPC2, OGT, PGD, POLR2H, PTP4A2,
RAB32, TIAL1, TKT, TSPO, TUG1, TYMP, VAT1, VDAC1, XPO1, ZYX

Set: 12738660-Table2
Study: PMID:12738660
Link: http://genesigdb.org/genesigdb/signaturedetail.jsp?signatureId=12738660-Table2
